Relations of Homo sapiens LDB3 in MSigDB transcription factor motif sets, through Pathway Commons

LDB3 has its expression controlled by BACH2; ESRRA; JUN; MAZ; MYOD1; MYOG; REPIN1; SF1; SRF; TCF3; TP53; UBP1.